TRAK1 (Homo sapiens): relations recorded in curated interaction databases

TRAK1 interacts with AKAP1 (BioGRID) [PMID 34079125]; APOOL (BioGRID) [PMID 33961781]; BLOC1S6 (BioGRID) [PMID 32296183]; BYSL (BioGRID) [PMID 32296183]; CARD19 (BioGRID) [PMID 33961781]; CDC5L (IntAct/BioGRID) [PMID 17043677, 31413325]; CDK6 (IntAct/BioGRID) [PMID 22094256]; CEP78 (BioGRID) [PMID 33961781]; CHCHD3 (BioGRID) [PMID 33961781]; CHCHD6 (BioGRID) [PMID 33961781]; CTBP2 (BioGRID) [PMID 30585266]; DYNLL1 (BioGRID) [PMID 33961781, 35271311]; DYNLL2 (BioGRID) [PMID 33961781, 35271311]; ELP3 (BioGRID) [PMID 33961781]; ENKD1 (BioGRID) [PMID 32296183]; ESS2 (BioGRID) [PMID 34133714]; FHIP2B (IntAct/BioGRID) [PMID 34882091]; GOLGA2 (BioGRID) [PMID 33961781]; GSK3A (BioGRID) [PMID 36779422]; GSK3B (IntAct/BioGRID) [PMID 29568061, 35271311, 36779422]; HDAC1 (IntAct/BioGRID) [PMID 26496610]; HGS (BioGRID) [PMID 18675823]; IFT172 (BioGRID) [PMID 33961781]; IMMT (BioGRID) [PMID 33961781]; KIF5A (IntAct/BioGRID) [PMID 24161670, 33961781].
TRAK1 interacts with KIF5B (BIND/IntAct/BioGRID) [PMID 15644324, 24995978, 26496610]; KIF5C (BIND/BioGRID) [PMID 15644324]; KLC2 (BioGRID) [PMID 33961781]; KLC4 (BioGRID) [PMID 33961781]; MAGEB4 (BioGRID) [PMID 32296183]; MGARP (BioGRID) [PMID 19528298]; MTCH1 (BioGRID) [PMID 32877691]; MTCH2 (BioGRID) [PMID 32877691]; MTX2 (BioGRID) [PMID 32877691, 33961781]; MTX3 (BioGRID) [PMID 33961781]; MYC (IntAct) [PMID 21150319]; MYO19 (BioGRID) [PMID 33961781]; MYO5A (BioGRID) [PMID 33961781]; OCIAD1 (BioGRID) [PMID 32877691]; ODF2 (IntAct) [PMID 35709258]; OGT (IntAct/BioGRID/HPRD) [PMID 12435728, 12724313, 24995978, 27705803]; PEX14 (BioGRID) [PMID 33961781]; PLK1 (BioGRID) [PMID 33961781]; POLR2A (HPRD) [PMID 12435728]; POP4 (BioGRID) [PMID 33961781]; PRPF6 (BioGRID) [PMID 34133714]; PTBP1 (BioGRID) [PMID 34133714]; RHOT1 (IntAct/BioGRID) [PMID 16630562, 19135897, 24995978, 33961781]; RHOT2 (IntAct/BioGRID) [PMID 16630562, 24995978, 32877691, 33961781]; SAMM50 (BioGRID) [PMID 33961781].
TRAK1 interacts with SFN (IntAct/BioGRID) [PMID 36931259]; SKIL (IntAct/BioGRID/HPRD) [PMID 15231748]; SLC25A30 (BioGRID) [PMID 33961781]; SNW1 (BioGRID) [PMID 34133714]; TOMM20 (IntAct/BioGRID) [PMID 29568061]; TOMM22 (IntAct/BioGRID) [PMID 29568061]; TOP3B (BioGRID) [PMID 35748872]; TRABD (BioGRID) [PMID 33961781]; TRAF3IP1 (IntAct/BioGRID) [PMID 17043677, 31413325]; TRAK2 (IntAct/BioGRID) [PMID 12435728, 26186194, 28514442, 33961781]; TRIM4 (BioGRID) [PMID 33961781]; TUBB8 (BioGRID) [PMID 33961781]; TYK2 (BioGRID) [PMID 33961781]; UTP6 (BioGRID) [PMID 34133714]; VIRMA (BioGRID) [PMID 29507755]; WDR54 (BioGRID) [PMID 33961781]; XPO1 (BioGRID) [PMID 26673895]; YWHAB (IntAct/BioGRID) [PMID 35271311, 36931259]; YWHAE (IntAct/BioGRID) [PMID 35271311, 36931259]; YWHAG (IntAct/BioGRID) [PMID 36931259]; YWHAH (IntAct/BioGRID) [PMID 36931259]; YWHAQ (IntAct/BioGRID) [PMID 36931259]; YWHAZ (IntAct/BioGRID) [PMID 35271311, 36931259]; ZNF232 (BioGRID) [PMID 32296183]; ZNF664 (BioGRID) [PMID 33961781].
TRAK1 is in a complex with DISC1 (CORUM) [PMID 24092329]; OGT (CORUM) [PMID 12435728]; PINK1 (CORUM) [PMID 19152501]; RHOT2 (CORUM) [PMID 19152501]; TRAK2 (CORUM) [PMID 12435728].